GO term: dimethyl sulfoxide reductase complex
Species: Escherichia coli K-12
Database: Gene Ontology annotations
Description: An enzyme complex that catalyzes the formation of dimethyl sulfide from dimethyl sulfoxide.
Identifier: GO:0009390
Synonyms: dimethyl sulphoxide reductase complex
Parent terms: is a protein-containing complex
Aspect: cellular component
Evidence codes: IBA biological aspect of ancestor; IDA direct assay; IPI physical interaction

Genes annotated directly (4):
- dmsA (dimethyl sulfoxide reductase subunit A): part of, IPI PMID:21357619; IDA PMID:3280546
- dmsB (dimethyl sulfoxide reductase subunit B): part of, IPI PMID:21357619; IDA PMID:3280546
- dmsC (dimethyl sulfoxide reductase subunit C): part of, IPI PMID:21357619; IDA PMID:3280546; IBA
- ynfH (putative menaquinol dehydrogenase): part of, IBA
